Organism: Homo sapiens
Source: CellMarker 2.0
Tissue: Bone
Condition: Multiple Myeloma

Marker genes (1):
- CDH1 (cadherin 1): experiment (PMID 32014459)

Cell type: Epithelial cell, Bone, Multiple Myeloma
Cell Ontology: CL:0000066
Papers: Twist-1 is upregulated by NSD2 and contributes to tumour dissemination and an epithelial-mesenchymal transition-like gene expression signature in t(4;14)-positive multiple myeloma. Cancer letters 2020 (PMID 32014459)
